GO term: L-serine transmembrane transporter activity
Species: Candidozyma auris
Database: Gene Ontology annotations
Description: Enables the transfer of L-serine from one side of a membrane to the other. L-serine is the L-enantiomer of 2-amino-3-hydroxypropanoic acid.
Identifier: GO:0015194
Parent terms: is a L-amino acid transmembrane transporter activity
Aspect: molecular function
Evidence codes: IEA electronic annotation

Genes annotated directly (1):
- B9J08_001929: enables, IEA
